Transcription factor: SEBOX (SEBOX homeobox)
Species: Homo sapiens
Database: ChEA3 tissue library, cervix
Content: genes co-expressed with the factor in samples of this tissue

Co-expressed genes (300):
BTBD18, DOC2GP, CHRNG, CIMAP1A, WDR38, H4C15, NUP210L, MYL6BP1, RP13-122B23.9, RP11-98D18.7, AC012314.19, TMOD4, DNM1P38, RP11-745A24.1, RP11-779O18.2, ZNF79, RP11-5P18.1, AC073063.10, PTGDR2, CYCSP2, RP13-488H8.1, H4C7, RP11-697E2.6, ST7L, TUBB1,
PABPC1P1, RP3-522J7.5, BEST4, RP11-22C8.1, RPL31P47, THRSP, RP11-1109M24.12, RP11-200A13.3, ZMYND19P1, MTND1P9, CTC-571O20.1, ICE2P1, AC019206.1, RP11-478H13.4, RP11-744K17.8, RP11-63K6.1, ELOCP28, AC138744.2, AC073072.1, H1-12P, LL0XNC01-138C3.2, RPL7AP65, H2BC16P, STK16, NIFKP9,
RPL29P2, ZNF530, FTLP8, GARIN5B, TMEM95, CRIPTOP7, KCNJ18, NENFP1, CH17-38B12.4, HIGD1AP13, KCNJ12, RP11-430L17.1, LINC03040, AC109631.1, CTD-2301A4.1, CATSPERH, RP11-408I18.9, RP11-548K12.4, LARP1P1, ADAM24P, IFITM9P, AC242988.1, AP000662.9, RPL29P14, FAM86B3P,
RP11-505K9.3, MOCS3, CTD-2623H2.7, RPL7P30, DQX1, ZC3H12A, HMBS, AP001187.11, RAB41, CTD-2522B17.8, BEST1, RP11-757C15.4, SLA2, RP11-792A8.3, ZSCAN25, SLC10A1, B3GALT4, ZNF408, GARIN4, CRIPTOP2, CAND2, PARP8, RP1-128O3.5, CLDN19, GNB3,
RPL3L, TTLL13, TTC21A, ASTL, TTLL9, H2BC20P, SSR4P1, SENP3-EIF4A1, RP11-760D2.12, DPRXP1, TP53TG5, MTND5P28, MRPL53P1, MARCHF10, RP11-71H17.1, RP11-466G12.3, ARL10, MRPS10P1, ZNF394, TMPOP2, TGIF1, OR8B9P, SYS1, AC004980.7, ABLIM2,
SH2D2A, MED9, DYNAP, RP11-779O18.4, LEKR1, RP11-305E17.4, NUCLEOLINP1, CH17-53B9.4, RP11-203M5.6, SLC25A44, RP11-474L11.5, PCP2, RPS15AP11, RP11-479I16.2, RP11-244E17.1, FOXL1, SURF1, RP11-1017G21.3, SLC2A3P4, ARC, ANKRD53, EPB42, MED26, TPI1P2, RPS20P21,
KLF4P1, RP11-548K12.6, ZKSCAN5, C10orf55, RP11-434D2.9, RPS26P43, C12orf57, RP11-574K11.27, GPR61, MLLT11, NTRK1, RPL31P60, DNAJC30, RP11-260A9.1, TMT1AP1, EIF1AD, TSGA10IP, JMJD6, MYRF, AL365181.1, PIGZ, RP11-333E13.2, CTC-308K20.4, RP11-548K12.1, RP11-680G24.4,
BRF2, FOXC2, RP11-480D4.4, KYNUP2, ATP6V0E1P1, TSSK4, RPL23AP30, ARPC5L, RPS2P6, CTC-370J7.1, OR7E18P, GGCX, TSSK6, RHOQP1, RP11-677M14.6, TMEM190, RP11-667M19.4, AC010522.1, AC083855.5, PDE12, SLC39A2, DIS3L2P1, MCCD1, TULP1, METTL23,
RP11-745A24.3, RBM4, RP11-864G5.7, RPL31P52, ZNF263, PRR3, DNM1P34, RP11-407P18.1, MXD3, RP3-419C19.2, HMGB3P5, AQP2, TIGD6, PPP1R1B, ING1, DUSP4, ADGRF3, ALG1L13P, LEAP2, POTEH, RNF225, ZNF304, LL0XNC01-39B3.1, C21orf58, RP11-864G5.8,
HIGD1AP5, ACSM6, FAM180B, TOB2P1, TEX22, EGR1, HASPIN, CYREN, INPP5D, TIMM10B, H4C10P, HNRNPA3P9, GABPB1, TRIM58, AC011380.8, RPL7P42, NFKBIE, AC018867.1, RP11-52M17.1, FAM181B, RP11-465K4.4, RP1-261D10.1, NKIRAS2, TREHP1, AC090958.1,
RP11-173M1.5, AL358852.1, FSHR, H2AC1, CABLES2, PEX12, SPATA2, CA14, ABHD14A-ACY1, COX6CP1, ABCA17P, KLF3P2, CPA2, KLB, RP11-109N23.5, H2BC1, NUAK2, RP11-789L4.1, STX16-NPEPL1, RP11-200A13.1, ZAR1L, KRT18P31, RP11-314N13.10, GDF9, HIGD2B,
OR7A5, NOP16, MAGEA2B, FAM86MP, RP11-201O14.2, TRIM11, AIFM3, SACK1E, RPS23P5, OR10J6P, RP11-109L13.5, RRP8, CTD-2320J21.1, TPH2, ATP5MFP1, RP11-109P14.8, RP11-299J3.6, ARIH2OS, TLCD1, ZNF576, P2RX5-TAX1BP3, SPEF1, SLC35G6, RP11-117N2.2, IRF1
